Set: ear
Species: Homo sapiens
Database: Harmonizome dataset TISSUES Experimental Tissue Protein Expression Evidence Scores
Description: The organ of hearing. (BRENDA Tissue and Enzyme Source Ontology, BTO_0000368)
Set type: tissue
Association: protein-tissue associations by integrating evidence from experimental studies
Measurement: association by data aggregation

Genes (34):
- OGN (osteoglycin)
- COL2A1 (collagen type II alpha 1 chain)
- SPARC (secreted protein acidic and cysteine rich)
- ACTG1 (actin gamma 1)
- COCH (cochlin)
- CALHM1 (calcium homeostasis modulator 1)
- NREP (neuronal regeneration related protein)
- COL1A1 (collagen type I alpha 1 chain)
- COL1A2 (collagen type I alpha 2 chain)
- COL9A1 (collagen type IX alpha 1 chain)
- KCTD12 (potassium channel tetramerization domain containing 12)
- COL3A1 (collagen type III alpha 1 chain)
- EEF1A1 (eukaryotic translation elongation factor 1 alpha 1)
- MON2 (MON2 regulator of endosome-to-Golgi trafficking)
- LY6G5B (lymphocyte antigen 6 family member G5B)
- IBSP (integrin binding sialoprotein)
- TPT1 (tumor protein, translationally-controlled 1)
- MARCKS (myristoylated alanine rich protein kinase C substrate)
- VIM (vimentin)
- RPS4X (ribosomal protein S4 X-linked)
- IL1RAPL1 (interleukin 1 receptor accessory protein like 1)
- PMP22 (peripheral myelin protein 22)
- OTOR (otoraplin)
- CA3 (carbonic anhydrase 3)
- SPP1 (secreted phosphoprotein 1)
- HNRNPA1 (heterogeneous nuclear ribonucleoprotein A1)
- NACA (nascent polypeptide associated complex subunit alpha)
- RPL7A (ribosomal protein L7a)
- COL9A2 (collagen type IX alpha 2 chain)
- RPS20 (ribosomal protein S20)
- FTH1 (ferritin heavy chain 1)
- SPTBN1 (spectrin beta, non-erythrocytic 1)
- ACTB (actin beta)
- LAMB1 (laminin subunit beta 1)
